Organism: Homo sapiens
Source: Gene Ontology annotations
Aspect: cellular component
Evidence codes: IDA direct assay; IPI physical interaction

Genes annotated directly (3):
- IL18 (interleukin 18): part of, IPI PMID:24115947
- IL18R1: part of, IPI PMID:24115947; IDA PMID:25500532
- IL18RAP: part of, IPI PMID:24115947; IDA PMID:25500532

GO term: interleukin-18 receptor complex
A protein complex that binds interleukin-18; comprises an alpha and a beta subunit.
Identifier: GO:0045092
Synonyms: IL-18 receptor complex
Parent terms: is a plasma membrane signaling receptor complex
